Organism: Rattus norvegicus
Source: Gene Ontology annotations
Aspect: cellular component
Evidence codes: IBA biological aspect of ancestor; ISO sequence orthology

Genes annotated directly (2):
- Noc2l (NOC2-like nucleolar associated transcriptional repressor): part of, IBA
- Casp8 (caspase 8): part of, ISO

GO term: Noc1p-Noc2p complex
A heterodimer associated with 90S and 66S preribosomes. Predominantly, but not exclusively, nucleolar; involved in ribosomal large subunit biogenesis.
Identifier: GO:0030690
Parent terms: is a Noc complex; part of 90S preribosome; part of preribosome, large subunit precursor
